Disease: multiple epiphyseal dysplasia 1
Species: Drosophila melanogaster
Database: Alliance of Genome Resources disease annotations
Description: A multiple epiphyseal dysplasia that has material basis in heterozygous mutation in the COMP gene on chromosome 19p13.
Identifier: DOID:0070303
Synonyms: EDM1; MED1; multiple epiphyseal dysplasia, cartilage oligomeric matrix protein related; multiple epiphyseal dysplasia, COMP-related; MULTIPLE EPIPHYSEAL DYSPLASIA TYPE 1; polyepiphyseal dysplasia type 1
Parent terms: is a autosomal dominant disease; is a multiple epiphyseal dysplasia
Evidence codes: IEA electronic annotation

Associated genes (1):
- Tsp (Thrombospondin): implicated via orthology, IEA based on COMP (Hsa)
